GO term: alpha-galactosidase activity
Species: Drosophila melanogaster
Database: Gene Ontology annotations
Description: Catalysis of the hydrolysis of terminal, non-reducing alpha-D-galactose residues in alpha-D-galactosides, including galactose oligosaccharides, galactomannans and galactolipids.
Identifier: GO:0004557
Synonyms: melibiase activity
Parent terms: is a galactosidase activity
Aspect: molecular function
Evidence codes: IBA biological aspect of ancestor; IEA electronic annotation

Genes annotated directly (2):
- CG5731 (uncharacterized protein): enables, IBA
- CG7997 (uncharacterized protein): enables, IBA; IEA
